Organism: Homo sapiens
Source: Harmonizome dataset HMDB Metabolites of Enzymes
Set type: metabolite
Association: protein-metabolite associations by manual literature curation
Measurement: association by literature curation

Genes (42):
- ABHD4 (abhydrolase domain containing 4, N-acyl phospholipase B)
- ATP10A (ATPase phospholipid transporting 10A (putative))
- ATP10B (ATPase phospholipid transporting 10B (putative))
- ATP10D (ATPase phospholipid transporting 10D (putative))
- ATP11A (ATPase phospholipid transporting 11A)
- ATP11B (ATPase phospholipid transporting 11B (putative))
- ATP11C (ATPase phospholipid transporting 11C (ATP11C blood group))
- ATP8A1 (ATPase phospholipid transporting 8A1)
- ATP8A2 (ATPase phospholipid transporting 8A2)
- ATP8B1 (ATPase phospholipid transporting 8B1)
- ATP8B2 (ATPase phospholipid transporting 8B2)
- ATP8B3 (ATPase phospholipid transporting 8B3)
- ATP8B4 (ATPase phospholipid transporting 8B4 (putative))
- ATP9A (ATPase phospholipid transporting 9A)
- CEPT1 (choline/ethanolamine phosphotransferase 1)
- NAPEPLD (N-acyl phosphatidylethanolamine phospholipase D)
- PEBP1 (phosphatidylethanolamine binding protein 1)
- PEBP4 (phosphatidylethanolamine binding protein 4)
- PEMT (phosphatidylethanolamine N-methyltransferase)
- PISD (phosphatidylserine decarboxylase)
- PLA2G10 (phospholipase A2 group X)
- PLA2G12B (phospholipase A2 group XIIB)
- PLA2G1B (phospholipase A2 group IB)
- PLA2G2D (phospholipase A2 group IID)
- PLA2G2E (phospholipase A2 group IIE)
- PLA2G2F (phospholipase A2 group IIF)
- PLA2G3 (phospholipase A2 group III)
- PLA2G4A (phospholipase A2 group IVA)
- PLA2G4B (phospholipase A2 group IVB)
- PLA2G5 (phospholipase A2 group V)
- PLA2G6 (phospholipase A2 group VI)
- PLD1 (phospholipase D1)
- PLD2 (phospholipase D2)
- PLD3 (phospholipase D family member 3)
- PLD4 (phospholipase D family member 4)
- PLSCR1 (phospholipid scramblase 1)
- PLSCR2 (phospholipid scramblase 2)
- PLSCR3 (phospholipid scramblase 3)
- PLSCR4 (phospholipid scramblase 4)
- PLSCR5 (phospholipid scramblase family member 5)
- PLTP (phospholipid transfer protein)
- SELENOI (selenoprotein I)

Gene set: PE(20:4(5Z,8Z,11Z,14Z)/20:4(8Z,11Z,14Z,17Z))
Link: http://www.hmdb.ca/metabolites/HMDB09400
